# downturned snout

Organism: Mus musculus
Source: Mouse Genome Informatics, Mammalian Phenotype annotations of single-gene genotypes

muzzle has a curve or tilt such that the tip points downwards

Genes whose perturbation gives this phenotype (5):
- Fes (Fes proto-oncogene, tyrosine kinase): Fes<tm2Mcs>/Fes<+> PMID:11977979
- crf20: crf20/crf20 PMID:12955145
- Trps1 (transcriptional repressor GATA binding 1): Trps1<tm1.1Shiv>/Trps1<tm1.1Shiv> PMID:31130868
- crf9: crf9/crf9 PMID:12955145
- Tmem161b (transmembrane protein 161B): Tmem161b<em3Jgg>/Tmem161b<em3Jgg> PMID:36669109

Identifier: MP:0030192
Parent terms: is a abnormal snout morphology
